Organism: Homo sapiens
Source: Harmonizome dataset Phosphosite Textmining Biological Term Annotations
Set type: biological term
Association: protein-biological term associations by occurrence of biological term in abstracts of publications describing phosphosite on protein
Measurement: association by text-mining

Genes (687):
SMAD5, PTPN11, SLC9A1, MYL12B, MT-CO2, STK24, MUC1, KRAS, RAD17, TBK1, RB1, TLR4, NACA, EPHA3, PGAM1, CDK7, SCN5A, BIRC5, GSK3B, PNPLA8, CDK5R1, LRRK2, CEACAM1, MYOD1, BECN1,
SPIN1, ERBB3, ROCK2, KCND2, LDLRAP1, ADRB2, EPHA2, RPS6, PIK3R2, PCBP1, MAPK1, HMGB1, CNN3, NYAP2, PRLR, GJA1, CRTC2, STK39, MSN, EIF4EBP1, MYOZ2, PHF20, NEFL, GRIA2, TRADD,
GLI1, ESR1, RARA, DAPK1, CCNB1, TNS3, WNK4, VASP, PALLD, SNCA, RUNX2, RELA, NOS1, NUAK1, KCNJ3, STAT5B, RYR1, MAP3K5, GABBR2, CDX2, LIMK2, MDM4, LCK, GRIA1, CASP7,
TP53BP1, HNRNPL, RALGAPA2, CAMK2B, RALB, KLF10, CXCR4, PPP1R12A, MAP2K1, EP300, KCNQ1, PPP1R14B, RTN4, PDHA1, LPAR1, PSMC5, MITF, FMR1, ATP5F1B, EZR, DAB2, HDAC5, KIRREL1, LCP2, IGF1R,
CEBPB, TRPC6, CBL, NCF4, CEBPA, TTI1, NOS3, EIF2AK3, ARHGDIB, CAV1, RUNX3, RUNX1, TERF1, YES1, RPS6KB2, PRKN, AICDA, SSH1, FOXA2, TH, STK11, MEFV, MTOR, RYR2, SMAD3,
CD84, TRIM28, SRC, CREB1, FBXO4, FHIT, LIMK1, ATF2, DLG4, GRB2, PKM, TLR5, SORL1, KAT2A, ING1, CDKN1C, NOS2, SNAI1, SDC4, GOLGA3, HTT, PDCD6IP, TUBB2B, EIF3H, LCP1,
STMN1, MCAM, RHO, BLM, ATP1A1, LRP6, PPARG, STAT4, MEF2D, NR1I2, NUTM1, MYH9, ARHGEF2, FOS, GATA4, PREX1, PDK1, ALDH1L1, OXSR1, DLGAP1, GCSAM, PRKCA, TNNT2, PGR, STK4,
SRI, RPS6KA1, MAGEA11, CYP19A1, NREP, EEF2, GRIN1, TNK2, YWHAZ, HSF4, PPP1R1C, CREBBP, CDC25A, MARK3, MAP2K2, STAT3, PER2, PRKAA2, SFPQ, VAV1, ATR, PLEKHG5, CDKN1A, HSF1, PML,
MKNK1, AKT1, PLAU, E2F4, PPP1R1A, PINK1, PTPN12, HSP90AB1, XPA, PARVA, KCNE3, PRKCB, CDK2, TAL1, XBP1, RBL2, CCND3, PGRMC1, APP, TACC3, GABRG2, LMNA, RMDN3, BCAR1, OCLN,
LAT, GPSM2, EIF2S1, NR5A2, SYK, FLT1, KDR, PTK2, KIT, TCF7L2, AURKA, KLF5, MBP, GRIN2B, CELF1, GATA3, ARHGEF1, FANCD2, NTRK1, MAP2K4, AURKAIP1, CROCC, FSCN1, PPM1B, CRYAB,
DPYSL2, TWIST1, EGFR, MCM7, PDGFRB, AGAP2, PPP2R5C, TARDBP, IL10RA, PAK4, PTTG1IP, ITGB4, GRIN2A, PLD2, MYC, NFE2L2, HTRA2, ELAVL1, CSNK1E, ABL1, NF2, CAMK2A, MAPKAPK2, LDHA, PDIA3,
PSEN1, PPP2CA, CORO1A, MAPK7, HSPB1, PEAK1, HDAC2, CD28, EIF2AK2, IL9R, CENPA, PPP1R1B, TRIP10, SMAD1, MAF, RAP1B, CCNE2, TUBB3, JAK1, POLR2A, CD37, PA2G4, NFKB2, PLK1, EMD,
PTPRE, PDPK1, MAPK14, SLC12A3, PRKD1, ANXA2, ATXN1, TIAM1, PRKCD, NBN, PPP1R13L, AQP2, KMT2E, TP53, RPS6KA5, STK3, GSK3A, LIPE, CD22, MAPK3, STAT2, YBX1, MAPK8, BIK, SSTR2,
BCL2L1, PDGFRA, CFTR, GATA2, PRKCE, DAXX, PAX3, TSC2, CREM, PDLIM4, CAMK1, SMC1A, USP4, RASGRP1, MMP14, BCL2L12, NME3, CTNNB1, SMAD9, RAD50, TEAD4, L1CAM, NR4A1, XIAP, DES,
PPARGC1A, AGTR1, JUN, PPP1CA, PRKCI, IL6ST, SH3PXD2A, MYOCD, PAM, CDK10, ACTN1, MARCKS, NPM1, CORO1B, BCR, H2BC3, FOSB, PBK, PRKACA, ARHGEF7, TPM1, SGK1, MYL9, NECTIN2, HMGA1,
STAT6, PARP1, JUND, SH3GLB1, ABL2, AFAP1L2, BRCA1, CRK, OPRK1, IKBKG, CHRNA7, TGFBR1, TLK1, TUBB4A, SRSF1, SHC1, MCTS1, ASIC1, CDK16, TUBB4B, F3, FES, PLN, NCOA3, AKT3,
ELK1, KCNT1, WEE1, PRKAR2A, RPS6KB1, NPHS1, MEF2C, CFL1, PRKCZ, CASP8, LIMA1, RPL13A, FOXO1, MYBPC3, RHOA, IKBKB, IRS1, TUBB, EIF4E, FBXO31, CTTN, MAPK10, GMFG, MAPK11, GABBR1,
MCU, JPH2, FLRT1, MAPT, SERPINF1, IGFBP3, TERT, ARHGAP5, STOML2, H2AX, NTRK2, HCLS1, FLT3, TAGLN, PIN1, ETS2, CASP9, FER, DAG1, NDRG1, MAP4, ACTN4, SH3GL1, KHDRBS1, TP63,
GAB2, MARK2, TRPV1, RAC1, FBXW7, CHUK, IRF3, WASL, PPP1R14A, SLC12A1, KRT8, TRIP6, AKT2, ATP7A, CD44, CDH5, CDCA5, CSNK1A1, CSF2RB, ASIC3, E2F3, ESR2, ACACA, PLA2G4A, IL33R,
GAB1, MET, FAS, RAPGEF1, ATM, CSF3R, AR, PKN1, PRKCQ, AQP5, ERN1, TGFBR2, PFKFB3, MPL, CDKN1B, PRL, DYNLL1, BRSK2, ITGB1, CTNND1, CHEK1, LATS2, EIF6, BRCA2, CCND1,
DOCK1, PTK2B, UBTF, CA9, ALK, PTPRA, MAPK9, BMI1, INSR, BRAF, ACIN1, CHEK2, PXN, STK38L, CAD, FOXO3, RRAS, CUEDC2, CSNK2A1, FYN, GFAP, WIPF1, DNM1, DRD3, WWOX,
DACT1, TJP1, WDR77, TNFRSF1A, ZAP70, YAP1, ADD1, HSP90AA1, CARD11, EIF4B, ITGB3BP, RPTOR, SIRT1, CGA, DBNL, MAX, ATN1, CDK1, EIF4G1, WAS, KCNK3, PELP1, CAMK2G, CDK5, RICTOR,
CCNE1, GCM1, MAK, INPPL1, MAPK12, RASSF1, CKAP2, MECP2, PEA15, CSRP1, CSPG4, ACADVL, RGS10, VAMP2, GYS1, LYN, CLDN5, GABRB2, ETS1, NEK6, PRKAA1, SLC9A3, SP1, FOXO4, TNNI3,
PFN2, CDCP1, MIP, WNK1, H3C1, STAT5A, PAK2, HNRNPK, ACACB, NCOR1, CAMK2D, ARAP3, ARAP1, GCH1, CDC25C, NOX4, LRRC4C, AKT1S1, PPP3CA, NKX3-1, PTEN, JAK2, TTN, PHB1, SGK3,
CYCS, KRT18, DCD, CCDC6, DUSP29, SMAD2, BUB1B, CEP250, NME1, PIK3R1, NFKBIA, MFN2, VIM, CHKA, H3C14, WWTR1, ATIC, TELO2, CSF1R, HNRNPC, SSB, MDM2, CSRP2, NR4A2, STAT1,
OPRM1, PLCG1, CTNNA1, BCL2L11, GABRB3, PTPN6, ERBB2, SYN1, BAD, NCAM1, LEPR, IFNAR1, GATA1, DNM2, OPRD1, RAF1, MCL1, MYCN, RPLP2, TNIK, URI1, FGFR1, LRATD1, FCGR2A, RPS6KA3,
RET, COPS6, MYBL2, BCL2, SPRY2, ATP5PD, PAG1, MME, PCBP2, BMX, EIF2B5, PFN1, NR3C1, HSPB6, KCNH2, NFATC1, DNM1L, NR1H3, MAP3K7, SH2B1, SERPINA1, FLNA, CD19, FRK, NOX5,
RCHY1, MAP3K11, PAK1, NOTCH1, TUBA1C, RACK1, CDH2, ATF4, PHLDA1, CRKL, ECT2, HNF4A

Gene set: pathology
